Disease: Congenital dyserythropoietic anemia type I
Species: Homo sapiens
Database: Orphanet rare diseases and associated genes
Description: A form of congenital dyserythropoietic anemia (CDA) characterized by moderate to severe anemia, often macrocytic, occasionally associated with congenital malformations, primarily affecting the distal extremities.
Identifier: ORPHA:98869
Parent terms: is a Congenital dyserythropoietic anemia

Associated genes (2):
- CDAN1 (codanin 1): disease-causing germline mutation(s)
- CDIN1 (CDAN1 interacting nuclease 1): disease-causing germline mutation(s), PMID:23716552
